Odorrana hosii: curated Gene Ontology annotations
Source: UniProt-GOA
Evidence codes: EXP inferred from experiment

extracellular region (cellular component, GO:0005576)
- P0C8T8 (Esculentin-1HSa): located in, EXP PMID:18621071
- P0C8T9 (Esculentin-2HSa): located in, EXP PMID:18621071
